Organism: Schizosaccharomyces pombe
Source: PomBase single-locus phenotype annotations

Genes whose perturbation gives this phenotype (2):
- ned1 (lipin, phosphatidate phosphatase Ned1): ned1-1 (amino_acid_mutation, Not assayed or wild type, microscopy) PMID:12376568
- nda2 (tubulin alpha 1): nda2-KM52 (unknown, Not assayed or wild type, microscopy) PMID:6887245

Phenotype: elongated, constricted nucleus
A physical cellular phenotype observed in the vegetative growth phase of the life cycle in which the nucleus is longer than normal and is constricted in the middle, resembling a figure 8.
Identifier: FYPO:0001783
Synonyms: elongated, constricted nuclei; elongated, constricted nucleus during vegetative growth; long constricted nucleus
Parent terms: is a elongated nucleus during vegetative growth; is a constricted nucleus
